GO term: adenosylcobinamide kinase activity
Species: Escherichia coli K-12
Database: Gene Ontology annotations
Description: Catalysis of the reaction: RTP + adenosylcobinamide = adenosylcobinamide phosphate + RDP (where RTP is either ATP or GTP).
Identifier: GO:0043752
Synonyms: cobinamide kinase activity; RTP:adenosylcobinamide phosphotransferase activity
Parent terms: is a kinase activity; is a phosphotransferase activity, alcohol group as acceptor
Aspect: molecular function
Evidence codes: IEA electronic annotation

Genes annotated directly (1):
- cobU (cobinamide-P guanylyltransferase/cobinamide kinase): enables, IEA
